# Hemolytic-Uremic Syndrome

Organism: Homo sapiens
Source: Comparative Toxicogenomics Database

Marker or mechanism genes (6):
- TNF (tumor necrosis factor): PMID 15384034
- IL1B (interleukin 1 beta): PMID 15384034
- IL6 (interleukin 6): PMID 15384034
- NQO1 (NAD(P)H quinone dehydrogenase 1): PMID 12588957
- ALB (albumin): PMID 6734075
- IL1A (interleukin 1 alpha): PMID 15384034

Therapeutic target genes (1):
- EPO (erythropoietin): PMID 12053072

Identifier: MESH:D006463
